# centrolateral axis specification

Organism: Arabidopsis thaliana
Source: Gene Ontology annotations
Aspect: biological process
Evidence codes: IBA biological aspect of ancestor; IMP mutant phenotype

The establishment, maintenance and elaboration of the centrolateral axis. In plants, this axis is duplicated and runs from the midrib to the margin of the leaf.

Genes annotated directly (1):
- PRS (Homeodomain-like superfamily protein): acts upstream of or within, IMP PMID:11751640 | involved in, IBA

Identifier: GO:0009947
Synonyms: mediolateral axis specification
Parent terms: is a axis specification; part of centrolateral pattern formation
